# lens epithelium

Organism: Mus musculus
Source: TISSUES (Jensen lab), knowledge channel; confidence from 1 to 5
Aspect: BrendaTissueOBO

Cuboidal epithelium covering the lens.

Genes annotated directly: confidence 4, UniProtKB-RC (4):
Clcn3, Hivep1, Kcnj2, Trpc1

Identifier: BTO:0001873
Parent terms: is a epithelium; part of lens
